Organism: Homo sapiens
Source: SMPDB, Enrichment Map gene sets

Genes (10):
ATP4A, GAST, CLIC2, CHRM3, SST, CCKBR, CA1, SSTR4, HRH2, ATP4B

Pathway: Gastric Acid Production
Identifier: SMP0000589
